Organism: Homo sapiens
Source: ChEA3 tissue library, pancreas
Content: genes co-expressed with the factor in samples of this tissue

Co-expressed genes (300):
GRK6, ACTB, FARSA, DAXX, PPM1G, RGS19, CCDC134, COTL1, PFN1, SMARCAL1, FADD, TWF2, AATF, CTNNBL1, PPP1CA, FRAT2, RBM38, ARMC7, CCDC102A, ANP32B, PRELID1, TALDO1, TOP1MT, RPL8, ZSWIM3,
HYAL3, NOB1, AIF1L, ZNF296, MAF1, UBAC1, CNFN, TRIM21, NAP1L4, MSL3, POLE4, ENTR1, TUBB4B, ZMYND19, CCDC22, RPL28, CSK, PPP1R18, NAT10, PARP1, RPL35, POLR2E, HDGF, AHCY, MCM3,
MON1A, FLOT2, ADISSP, UBL4A, MCM2, CFL1, INCENP, NEIL3, EEF1D, PHF23, SKA3, KIF15, NECAP2, NOP14, ICAM3, ARMC6, UNG, RALY, SHMT2, MYBL2, POC1A, SH3BP5L, CDCA7L, NFYC, ABCF2,
SOWAHD, C9orf40, ZDHHC16, RALB, HNRNPAB, SSRP1, POP1, EEFSEC, TUBA1C, DCLRE1B, MRPL12, RPL29, LYAR, FANCE, RBP7, CCNE1, CCDC51, CDC25A, SIGMAR1, RBL1, POLD2, BYSL, CALM3, PTMA, PPP2R5D,
PAK2, BCL2L12, FLII, CHAF1A, RPLP2, FAM53A, MRPS2, NHEJ1, MGME1, SRM, NEK6, RACK1, SNRPB, EED, STRADB, DIAPH3, EHD1, CCDC71, GSPT1, CENPO, HK1, CDK4, MFAP1, RPL18A, TAX1BP3,
FNBP1, HGH1, PREP, DOLPP1, CA5BP1, CEP72, UBQLN4, USP10, FANCG, RPL19, UCP2, WDR77, FRAT1, SIAH2, TMEM250, CIAO1, AHSA1, RCC1L, MTMR14, DNMT1, H2AX, GPKOW, RHOG, TP53, USP28,
CIZ1, MTFP1, MCM5, ZNF672, TEAD4, RPIA, ANXA2R, PABPC1, ORC1, DDX49, RRS1, FKBPL, PRMT5, NAA10, PLAC8, RAB1B, RPS15, RRP1B, C17orf67, IFRD2, ZC3H18, EIF3G, E2F4, EEF1G, FANCB,
HNRNPF, BATF3, CYREN, MAT2B, TTLL11, CLNS1A, STK38, ZBTB2, PRCC, MTA2, TUBB, NCAPH, EIF5A, CNPY3, SAE1, TPD52L2, AVEN, RRP9, APEH, SUV39H1, EZH2, MCRS1, TRAIP, RFX5, RNASEH2A,
KIF24, ROPN1L, TOMM40L, ATIC, CNN2, STK10, RASSF3, EIF4EBP1, WDR4, OXNAD1, IPO4, TIMELESS, GPSM3, BLM, TUBA1B, DOK1, RFXANK, ARPC4, S1PR5, U2AF2, ERAL1, PPP1R11, PHF19, DIAPH1, HASPIN,
ZBTB45, SYTL3, ODF2, TK1, BABAM1, UBXN1, PES1, CORO1C, HMBS, LCP1, RP11-298I3.5, NCAPD2, MAD1L1, EFTUD2, GRWD1, VSTM1, PTBP1, TACC3, YWHAB, CYC1, ZNF581, FAM187A, TWNK, E2F8, SLF1,
CD52, S100A8, THAP8, HBA1, MAPKAP1, FTSJ1, METTL13, RP11-686D22.3, GSS, S100A11, PUF60, IMPDH2, PRMT1, BCL2L2-PABPN1, WDR1, PPP1R14B, DUSP7, CWC22, TMSB10, CABLES2, STIP1, MNDA, PSRC1, TCOF1, TMPO,
ATP5MF-PTCD1, RPL7AP6, CSTF2, RBM14, TRIR, RAB35, CDT1, ACOT7, DLK2, ZBTB9, NCF2, SNX5, DSCC1, TICRR, RAD54L, CSNK2B, RPS21, HPS6, IGFLR1, LTA4H, CD48, BORCS6, TDP1, ELAC2, H1-3

Transcription factor: REXO4 (RNA exonuclease 4)
